Relations of Homo sapiens SAMD13 in curated interaction databases, through Pathway Commons

SAMD13 interacts with ATF2 (BIND) [PMID 15546613]; E2F1 (BIND) [PMID 11799066, 11799067, 15706352, 15731768]; E2F2 (BIND) [PMID 15706352]; E2F3 (BIND) [PMID 15706352]; E2F4 (BIND) [PMID 11799066, 11799067, 15525513, 15706352, 15782160, 15861133]; EGR2 (BIND) [PMID 11909874]; EGR3 (BIND) [PMID 11909874]; FOXM1 (BIND) [PMID 15654331]; HNRNPL (BioGRID) [PMID 28611215]; JARID2 (BIND) [PMID 15542826]; JUN (BIND) [PMID 15546613]; KDM5A (BIND) [PMID 15949438]; L3MBTL3 (IntAct/BioGRID) [PMID 24981860, 27705803, 28514442, 33961781]; L3MBTL4 (BioGRID) [PMID 24981860]; MBD1 (BIND) [PMID 14633992]; MECP2 (BIND) [PMID 14633992]; MED6 (BIND) [PMID 15808511]; PARP1 (BIND) [PMID 15808511]; POLR2A (BIND) [PMID 15899964]; RB1 (BIND) [PMID 15949438]; RBL2 (BIND) [PMID 15525513, 15861133]; RHOBTB1 (BIND) [PMID 15949438]; SAMD1 (BioGRID) [PMID 24981860]; SFMBT1 (BioGRID) [PMID 24981860]; SMARCA4 (BIND) [PMID 15780937].
SAMD13 interacts with TAF1 (BIND) [PMID 15899964, 15988478]; THRA (BIND) [PMID 15808511]; ZBTB33 (BIND) [PMID 15543138].